Organism: Mus musculus
Source: Gene Ontology annotations
Aspect: biological process
Evidence codes: IMP mutant phenotype; ISS sequence or structural similarity; NAS non-traceable author statement

Genes annotated directly (5):
- Stat1 (signal transducer and activator of transcription 1): involved in, ISS
- Pax2 (paired box 2): involved in, IMP PMID:16368682
- Wnt4 (WNT family member 4): involved in, NAS PMID:16368682
- Tcf21 (transcription factor 21): involved in, IMP PMID:12619136
- Osr1 (odd-skipped related transcription factor 1): involved in, IMP PMID:16790474

GO term: metanephric mesenchymal cell differentiation
The process in which relatively unspecialized cells acquire specialized structural and/or functional features that characterize the mesenchymal cells of the metanephros as it progresses from its formation to the mature state.
Identifier: GO:0072162
Parent terms: is a mesenchymal cell differentiation involved in kidney development; part of metanephric mesenchyme development
